PMC5919009-pone.0196233.s001.xlsx-Table D-Table D Odds Ratios For CRC Risk By KRAS And BRAF Mutation Status For All One-Carbon Metabolism Biomarkers And SNPs BRAF
Homo sapiens, Enrichr library Rummagene kinases

Study: PMC5919009
Set type: gene sets mined from supplementary tables of open-access papers
Resource: https://rummagene.com/

Genes (13):
CBS CTH DHFR DHFR2 FOLR1 MTHFD1 MTHFR MTR MTRR SHMT1 SLC19A1 TCN2 TYMS
